# MdcR iModulon

Organism: Pseudomonas aeruginosa PAO1
Source: iModulonDB, dataset precise364
Method: independent component analysis of an RNA expression compendium
Expression variance explained: 0.34%

Member genes:
- mdcA (PA0208): malonate decarboxylase subunit alpha [Lipid transport and metabolism]
- PA0209: 2-(5''-triphosphoribosyl)-3'-dephosphocoenzyme-A synthase [Coenzyme transport and metabolism]
- mdcC (PA0210): malonate decarboxylase acyl carrier protein [Energy production and conversion]
- mdcD (PA0211): malonate decarboxylase subunit beta [Lipid transport and metabolism]
- mdcE (PA0212): malonate decarboxylase subunit gamma [Lipid transport and metabolism]
- PA0213: phosphoribosyl-dephospho-CoA transferase [Coenzyme transport and metabolism]
- PA0214: acyl transferase [Lipid transport and metabolism]
- PA0216: malonate transporter MadM [Function unknown]

Regulator: MdcR
Function: Malonate synthesis
Category: Miscellaneous Metabolism
Overlap with the known regulon: precision 88%, recall 100%
